Compound: Kinome_125
Species: Homo sapiens
Database: DSigDB
Evidence: kinase inhibitor profiling, Roche panel

Targets (7):
- CDC7 (cell division cycle 7): Ki 1.0 nM
- DAPK3 (death associated protein kinase 3): Ki 12.5893 nM
- FLT3 (fms related receptor tyrosine kinase 3): Ki 1.25893 nM
- MELK (maternal embryonic leucine zipper kinase): Ki 1.25893 nM
- PKN2 (protein kinase N2): Ki 2.51189 nM
- PRKACA (protein kinase cAMP-activated catalytic subunit alpha): Ki 10.0 nM
- PRKX (protein kinase cAMP-dependent X-linked catalytic subunit): Ki 5.01187 nM
